# 4-nitrophenol metabolic process (GO:0018960)

Organism: Mus musculus
Source: miEAA, GO Annotations indirect mature

microRNAs (6):
- mmu-miR-3082-5p
- mmu-miR-3097-3p
- mmu-miR-3473d
- mmu-miR-509-5p
- mmu-miR-674-5p
- mmu-miR-717
